GUF1 (Homo sapiens): relations recorded in curated interaction databases

GUF1 interacts with AARS2 (BioGRID) [PMID 34079125]; ACAD9 (BioGRID) [PMID 32877691]; AGR2 (BioGRID) [PMID 30575818]; AMACR (BioGRID) [PMID 33961781]; ATAD3A (IntAct) [PMID 22453275]; AUH (BioGRID) [PMID 32877691]; C1QBP (BioGRID) [PMID 32877691]; C5AR2 (IntAct/BioGRID) [PMID 28514442, 33961781]; CEACAM8 (BioGRID) [PMID 33961781]; CHCHD1 (BioGRID) [PMID 32877691]; CLPP (BioGRID) [PMID 31056398, 32628020]; COX15 (BioGRID) [PMID 32877691]; COX8A (BioGRID) [PMID 34079125]; CS (BioGRID) [PMID 32877691, 34079125]; DDX28 (BioGRID) [PMID 32877691]; DHX30 (BioGRID) [PMID 32877691]; DNAJC19 (BioGRID) [PMID 33957083]; DSCAM (IntAct) [PMID 35914814]; ESR1 (IntAct/BioGRID) [PMID 31527615]; EXD2 (BioGRID) [PMID 32877691]; FAHD1 (BioGRID) [PMID 33961781]; FAM174A (IntAct/BioGRID) [PMID 28514442, 33961781]; FCGR3A (BioGRID) [PMID 33961781]; FHIP2B (IntAct) [PMID 34882091]; GATD3 (BioGRID) [PMID 32877691].
GUF1 interacts with GCGR (BioGRID) [PMID 33961781]; GFM1 (BioGRID) [PMID 32877691]; GPR45 (BioGRID) [PMID 33961781]; GRSF1 (BioGRID) [PMID 32877691]; HINT2 (BioGRID) [PMID 32877691]; HNF4A (BIND) [PMID 14988562]; HSCB (IntAct/BioGRID) [PMID 28380382]; IL13RA2 (IntAct/BioGRID) [PMID 28514442, 33961781]; IMMP2L (IntAct/BioGRID) [PMID 31617661]; LAMP2 (IntAct/BioGRID) [PMID 28514442, 33961781]; LONP1 (BioGRID) [PMID 32877691]; LRPPRC (BioGRID) [PMID 32877691]; LRRC23 (BioGRID) [PMID 33961781]; LRRC25 (BioGRID) [PMID 33961781]; MAGEA9 (BioGRID) [PMID 33961781]; MAGEA9B (BioGRID) [PMID 33961781]; MALSU1 (BioGRID) [PMID 33961781]; MCUR1 (BioGRID) [PMID 32877691]; MDH2 (BioGRID) [PMID 32877691]; METTL15 (BioGRID) [PMID 32877691]; METTL17 (BioGRID) [PMID 32877691]; MGARP (BioGRID) [PMID 33961781]; MGST3 (IntAct) [PMID 29568061]; MICB (BioGRID) [PMID 33961781]; MRM1 (BioGRID) [PMID 29568061].
GUF1 interacts with MRPL11 (BioGRID) [PMID 32877691]; MRPL58 (BioGRID) [PMID 32877691]; MRPS12 (BioGRID) [PMID 32877691]; MRPS26 (BioGRID) [PMID 32877691]; MRPS7 (IntAct/BioGRID) [PMID 28514442, 33961781]; MRRF (BioGRID) [PMID 32877691]; MTERF3 (BioGRID) [PMID 32877691]; MTG2 (BioGRID) [PMID 32877691]; MTIF2 (BioGRID) [PMID 32877691]; MTIF3 (BioGRID) [PMID 32877691]; MTRES1 (BioGRID) [PMID 32877691]; MTRF1 (BioGRID) [PMID 32877691]; MTRF1L (BioGRID) [PMID 32877691]; MTRFR (BioGRID) [PMID 32877691]; MYC (BioGRID) [PMID 29467282]; NGRN (BioGRID) [PMID 32877691]; NR2C2 (BioGRID) [PMID 30463901]; ONECUT1 (BIND) [PMID 14988562]; OSTM1 (BioGRID) [PMID 33961781]; P2RY10 (BioGRID) [PMID 33961781]; PARL (IntAct/BioGRID) [PMID 31617661]; PARP1 (BioGRID) [PMID 35013556]; PDHA1 (BioGRID) [PMID 34079125]; PDK1 (IntAct/BioGRID) [PMID 29568061]; PFDN5 (BioGRID) [PMID 33961781].
GUF1 interacts with PLEKHA4 (BioGRID) [PMID 31091453]; PMPCA (BioGRID) [PMID 32877691]; PSCA (BioGRID) [PMID 33961781]; PSMD14 (BioGRID) [PMID 30745168]; PTCD1 (BioGRID) [PMID 33961781]; PTH2R (BioGRID) [PMID 33961781]; RAMP2 (BioGRID) [PMID 33961781]; RPUSD3 (BioGRID) [PMID 32877691]; RPUSD4 (BioGRID) [PMID 32877691]; SARS2 (BioGRID) [PMID 33961781]; SLC22A15 (BioGRID) [PMID 33961781]; SMAD4 (BioGRID) [PMID 31932471]; SSBP1 (BioGRID) [PMID 32877691]; SSR2 (BioGRID) [PMID 33961781]; TACO1 (BioGRID) [PMID 32877691]; TBRG4 (BioGRID) [PMID 32877691]; TFAM (BioGRID) [PMID 32877691]; TMCO3 (IntAct/BioGRID) [PMID 28514442, 33961781]; TMEM9 (BioGRID) [PMID 33961781]; TNF (IntAct/BioGRID) [PMID 26186194, 28514442, 33961781]; TNFSF14 (BioGRID) [PMID 33961781]; TRAP1 (BioGRID) [PMID 34079125]; TRIM67 (BioGRID) [PMID 36215168]; TRMT61B (IntAct/BioGRID) [PMID 29568061]; TRUB2 (BioGRID) [PMID 32877691].
GUF1 interacts with TSFM (BioGRID) [PMID 32877691]; TSPYL6 (IntAct/BioGRID) [PMID 28514442, 33961781]; TUFM (BioGRID) [PMID 32877691]; UQCRFS1 (BioGRID) [PMID 33961781]; VWA8 (BioGRID) [PMID 32877691]; YARS2 (BioGRID) [PMID 33961781]; ZRANB1 (BioGRID) [PMID 35944360].